# Paracetamol ADME R-HSA-9753281

Organism: Homo sapiens
Source: Enrichr library Reactome 2022
Set type: genes taking part in a curated pathway
Resource: https://reactome.org/download-data

Genes (28):
- ABCC1 (ATP binding cassette subfamily C member 1 (ABCC1 blood group))
- ABCC2 (ATP binding cassette subfamily C member 2)
- ABCC3 (ATP binding cassette subfamily C member 3)
- ABCC4 (ATP binding cassette subfamily C member 4 (PEL blood group))
- ABCC5 (ATP binding cassette subfamily C member 5)
- ABCG2 (ATP binding cassette subfamily G member 2 (JR blood group))
- ACY1 (aminoacylase 1)
- CNDP2 (carnosine dipeptidase 2)
- CYP2E1 (cytochrome P450 family 2 subfamily E member 1)
- GGT1 (gamma-glutamyltransferase 1)
- GGT5 (gamma-glutamyltransferase 5)
- GGT6 (gamma-glutamyltransferase 6)
- GGT7 (gamma-glutamyltransferase 7)
- GSTM1 (glutathione S-transferase mu 1)
- GSTP1 (glutathione S-transferase pi 1)
- GSTT1 (glutathione S-transferase theta 1)
- SLC38A1 (solute carrier family 38 member 1)
- SLC38A3 (solute carrier family 38 member 3)
- SULT1A1 (sulfotransferase family 1A member 1)
- SULT1A4 (sulfotransferase family 1A member 4)
- SULT1C4 (sulfotransferase family 1C member 4)
- SULT1E1 (sulfotransferase family 1E member 1)
- SULT2A1 (sulfotransferase family 2A member 1)
- UGT1A1 (UDP glucuronosyltransferase family 1 member A1)
- UGT1A10 (UDP glucuronosyltransferase family 1 member A10)
- UGT1A6 (UDP glucuronosyltransferase family 1 member A6)
- UGT1A9 (UDP glucuronosyltransferase family 1 member A9)
- UGT2B15 (UDP glucuronosyltransferase family 2 member B15)
